# double-stranded DNA exodeoxyribonuclease activity

Organism: Sus scrofa
Source: Gene Ontology annotations
Aspect: molecular function
Evidence codes: IEA electronic annotation

Catalysis of the sequential cleavage of mononucleotides from a free 5' or 3' terminus of a double-stranded DNA molecule.

Genes annotated directly (1):
- APEX1 (apurinic/apyrimidinic endodeoxyribonuclease 1): enables, IEA

Further genes annotated to more specific terms (25):
A0A5G2QJ65 A0A5G2QRS4 A0A5G2QVR3 A0A5G2QYA5 A0A5G2R5Q3 A0A5G2R788 A0A5G2RD02 A0A8W4F6J9 A0A8W4F6M0 A0A8W4FAP3 A0A8W4FBK5 A0A8W4FDG2 A0A8W4FG25 A0A8W4FG58 A0A8W4FH15 A0A8W4FHZ5 A0A8W4FLX7 A0A8W4FN76 A0A8W4FNM0 A0A8W4FP87 A0A8W4FPC2 APEX2 EXO1 RAD9A TREX1

Identifier: GO:0008309
Parent terms: is a DNA exonuclease activity, producing 5'-phosphomonoesters
Child terms with annotated genes: double-stranded DNA 3'-5' DNA exonuclease activity (25); double-stranded DNA 5'-3' DNA exonuclease activity (1)
